Organism: Danio rerio
Source: FishEnrichr library GO Biological Process 2018
Set type: genes annotated to a Gene Ontology biological process

Genes (20):
glis3, lepr, isl1a, fitm2, dhps, ankrd55, hnf1a, gcga, bhmt, wfs1b, thada, kcnj11, gck, hnf4a, ide, slc30a8, cdkal1, hnf1ba, c2cd4a, srebf1

Gene list: type B pancreatic cell development (GO:0003323)
